argatroban
Homo sapiens, DSigDB

Evidence: approved drug, PubChem bioassay activity

Targets (2):
- DRD3 (dopamine receptor D3)
- F2 (coagulation factor II, thrombin): Kd 0.00242 uM; Ki 0.0045 uM; IC50 0.0054 uM; Ki 0.0099 uM
